Organism: Drosophila melanogaster
Source: Alliance of Genome Resources disease annotations
Evidence codes: IEA electronic annotation

Associated genes (1):
- RpS7 (Ribosomal protein S7): implicated via orthology, IEA based on RPS7 (Hsa)

Disease: Diamond-Blackfan anemia 8
A Diamond-Blackfan anemia that has material basis in heterozygous mutation in the RPS7 gene on chromosome 2p25.3.
Identifier: DOID:0111881
Synonyms: DBA8; RPS7-RELATED CONDITION; RPS7-related Diamond-Blackfan anemia
Parent terms: is a autosomal dominant disease; is a Diamond-Blackfan anemia
